Set: abnormal tympanic ring morphology
Species: Mus musculus (genes given as human orthologs)
Database: Harmonizome dataset MPO Gene-Phenotype Associations
Description: any structural anomaly of the bony ring at the ear canal to which the tympanic membrane is attached (Mammalian Phenotype Ontology, MP_0000030)
Link: http://www.informatics.jax.org/searches/Phat.cgi?id=MP:0000030
Set type: phenotype
Association: gene-phenotype associations from phenotyping studies of knockout mice
Measurement: association by various assays depending on phenotype

Genes (31):
BMPER CHRD DLX5 ECE1 EDNRA EFNB1 EYA1 FBLN1 FGF9 FGFR1 FOXC2 FOXI3 GAS1 GJA1 GLI2 GSC HAND2 HOXA1 HOXA2 NABP2 NKX3-2 OSR2 PAX9 PITX1 PRRX1
RSPO2 TBX1 TCOF1 TFAP2A TSHZ1 WDR19
